Organism: Homo sapiens
Source: KEA3, STRING library (part 2 of 2)
Content: functional partners from STRING

Associated proteins, continued:
BMP5 CRY1 CSNK2A2 MEGF11 ANKEF1 HNF4A TRPM6 ERVW-1 STAG2 SYNE2 SYDE1 AIFM1 SLF1 PTPRH ARHGAP1 CAST CALR JUND DVL2 COG3 FGF13 GART FZD6 DOCK5 DYNC1H1
WNT7B SDF4 BMERB1 PTPRM ROBO2 GRIA2 LGALS8 CDKN1A GPT NECTIN2 MAGEA1 PSMC6 NR2F1 FAT1 CHRM2 FLT1 TTI1 AGRN CDK2 TNPO2 RASSF2 CTNND2 CCK EIF4A2 RCAN1
ERBB2 H4C9 AQP4 RAB6A FABP7 AFDN ACIN1 CARM1 ADAMTS7 H2AX AIP PC IARS1 SOS2 CXCL10 VIT NFKBIB CDH2 SEPTIN14 NFAT5 ANK3 NGFR ST8SIA4 XRCC5 COG4
ATG12 AFP TPD52 CD80 MCM6 AGK HES3 CASP10 MSLN DLX1 GJA5 UHMK1 KEL LRRC4C SULF2 LMO7 IL2 TEC PEX6 TNXB UCHL1 TLE1 CGB7 ITGB6 GNAL
ACACB LFNG PPM1F FGL1 FOXP1 SOX6 AKR1C3 PPP3R1 CAMLG IPO13 CRB1 CBLC TFRC PROK1 TAB2 RBMS1 HBB PDCD1 FGR HTR1A SGK3 PDE6G GFI1 INVS FUT1
RAF1 PSG7 SGCE UBE2H APBB3 HIVEP3 GOLPH3 NR4A2 RNF139 SLC2A4RG LGALS4 UBE2C BMP6 GGA1 ARL4D ATP1B1 MOG ADRA1D AMOTL2 EPHA3 NRAS PGAP3 STRAP RNF213 RPS6KB1
SPTA1 TGFA PAX3 ATF2 SHANK1 PDCD6IP PPARD PLXNA1 APOB TDP1 ICAM3 NCOA4 UBAP1 SP8 MAP1B NIPSNAP2 GGA3 FGF21 FRZB LGALS3BP DOCK3 EPHA1 BGN IKBKB RB1
KIDINS220 DHFR HSP90AA1 MICA ASB18 NPY NMBR CCL20 ONECUT2 H3C3 CYP3A4 OMG PLD2 FGF10 FGF9 CTLA4 DNM3 CASKIN2 STAT2 LYN ARL1 NUMB MRC2 KISS1 UNG
ADORA2B ARSL HLA-A ELP4 ANKRD28 EPS8L2 CCL26 APOA1 HSPB1 ADAMTS12 CCDC88A PLA2G2C WDFY3 LIN7B HAVCR2 GADD45B MT1X FZD5 RPE TRPV6 TRPC6 BLNK KAT5 ZAP70 ITGA2
ACVR2B LBX1 FIZ1 MRAP ASB6 ADAM8 DNAAF1 P2RX7 COG6 ENPP2 MLH1 ANKRD30B VAC14 CADM4 UCP1 CSF3 RAD21 ACVR1B SH3D19 TRADD BCAN EYS MAZ SOX1 CAPN15
ARHGEF28 ADAMTS5 HBEGF SHH TSPAN19 NUP93 MUC7 EMSY ETF1 SSTR1 CCL11 MYBL2 PIM1 CDH13 ALS2 H3C8 MON2 CCL17 MYH6 CDH17 PRSS3 PDHA1 CBL CSE1L EHF
APLNR MTUS1 SOCS6 PTGDR ZFYVE9 NAV2 CLDN3 CELF2 CTTN DMBT1 PLXNB1 EMP3 B2M AXL TPI1 CPEB3 PTPN6 CD63 ZNF629 IP6K3 AP1M1 CTTNBP2 OPRL1 NLK NEDD8
IGFBP1 ANKRD13D MPLKIP PRDM10 KCNH4 ACVR2A ANKRD20A3P ACTG1 STC1 RADIL DNM2 IRF1 ILKAP STUB1 ROR1 IFNE GGA2 ASB3 FAP MAGEA12 MCL1 NFATC1 NFIB MYO6 ATF4
ATRX HDAC7 CKAP4 DLL1 MTRNR2L6 FKBP9 KCNJ16 JPH2 LIF HOXA2 PCK1 TMC6 ATP11A POLE GPR3 GATA3 WNT2 CMTM3 DGKD TNFSF11 H4C8 MYL9 LHX2 SOCS5 SLC7A1
PRF1 MYOZ2 COL5A1 DST PPM1A CHEK1 DOLPP1 MAPKAPK5 HSPA2 IL7 SRRT BCL9 SACM1L SDC1 SEPTIN9 C1QA SEC61A1 RETN SMARCA4 RASD1 SYNE1 TSC22D2 PTPA CYP2A6 SERPINB3
TLR7 PALS1 IKBKG COL4A6 CNN1 PKHD1 RUNX3 KRT34 PDGFRA ADORA3 PLSCR4 SLIT1 ANKRD23 SH3BGRL COMT LAMC3 VAV1 GRM6 OVOL1 PPP2R1A ONECUT3 UPRT LPAR1 RAD23A DSC3
IPO8 WWP1 SNRPA1 TRAPPC3 HOXB13 RAB39B PAEP CHD7 CIC S100A6 SPOPL PPIB DUSP10 CCL7 RBM10 MYB RAB12 PIAS2 ADRB1 SAMHD1 TP53INP1 SPATA13 DEPDC5 PRSS21 DMD
MGMT H3C7 CDX2 SSRP1 A2M BIRC5 DSE GTPBP4 PRSS12 NME1-NME2 OPTN NOX4 SYNM ANKRA2 DOT1L MEST SIRT6 MMP27 LDHB NRTN PSMD4 IL9 DDX53 PRKCE GFPT2
WASF3 CASKIN1 RAB3A NPC1L1 NOX1 CCR5 PPP3CA NPL BAG2 TUBB2A TYMS APBB1IP SELE LIM2 SPICE1 POU5F2 STARD8 FDFT1 COL4A4 COX8A CTNNA1 LGALS9 LTBP1 RHO EHD3
RAP2A TWIST1 BMPR2 LRP5 SPINK5 JAK3 FOS TNFRSF10C IFT122 KRT8 CYBB SIRT5 RASD2 PERP TCOF1 PIK3C2B PF4 ANKRD46 BIN1 PEMT DIAPH1 VAV3 HMBS TLR6 NME1
MED23 SNRPD1 ARID1A IGFBP5 MST1 EDNRB TSHB ITCH BIRC7 PLCB2 EPB41L1 HOOK2 THPO DIRAS3 BAD HOXB4 MTA2 CORIN MUTYH CD37 PSD3 ACTR2 SCGB1A1 ADRB2 ANKRD26
WNT5B COL12A1 CYP7B1 CCR1 KSR1 CSNK1A1 SATB2 IVL MEMO1 FUT3 VAMP8 ASCL2 NGEF KRT5 HEY1 RBPJL ENTPD2 YIPF4 CLEC11A JUN ELAVL4 HSP90B1 CEL USP7 MAPK13
SULT2A1 IL19 CD28 PDE4D AP2A1 HOXA10 RSPH4A RHOF H2AC18 SCARB1 CDC27 TRIO WDCP CCL5 ADAMTS18 LIMA1 MRE11 AMBP ATP5F1C HEATR6 PAX2 OGT DOCK9 CTNNA3 CDH3
FZD8 PPP6R1 PTPN2 AMY2A VAMP7 SGPL1 NPHS2 TRPM8 IL11RA GREB1 ITPR2 DGKQ TIMP3 ATXN7 KLRD1 ACP2 TUSC2 CIMIP1 REG1A WASL DNER CLIP1 EPHA10 CDH11 LINGO2
RASAL2 DRD3 NSF CUL4B NEO1 B4GALNT1 LGR4 POU6F1 SPTBN4 RAB31 BRK1 APOE SMO RAC3 HOXD3 HDGF KLK4 NKD1 ARHGDIA TPST1 ST13 VEGFD CYTL1 PRKCI CALD1
NCAPG2 NT5E PICALM DSC1 ITGB1 GPC4 INS-IGF2 GSX2 SPINT1 DGCR8 ANKDD1A ESRRB UBE2N GCK TCF7L1 ARHGAP28 UPK1A COG1 PRKG1 MTA3 LIG3 HDAC3 PREP MARCHF4 PTPRF
CRABP1 FGF14 RAB5C NBEAL1 EPGN UBE2L6 DEFA1 TGFBR2 CCDC50 AP2S1 LOC102724560 IFNA16 PPBP EYA2 PABPN1 CASZ1 BCS1L NKX2-5 GABRR3 HNRNPC TTC27 NTF3 NFKBIA COG7 DIRAS2
FGF5 S100B RASGRP3 GABBR1 CDK5R1 GDNF KRT14 SF1 PINK1 SEMA3E MUC4 AIDA PPP1CC TSPAN16 MTRNR2L4 PPP2R5C HYAL1 ITGB4 SLC2A3 PODXL HRH1 HNRNPA1 TLR8 NR0B1 ACADVL
DUX4L7 VCP KNG1 IL36RN TNKS ISLR ETV5 HIP1R ALDH3A2 IL1RAPL1 CRY2 IGHV4-38-2 UCN FAT4 CLIP4 SVEP1 RAI14 KPNA3 CAPN10 RAB4A SKIDA1 AURKA PLG SERTAD4 COX4I1
SPRY2 KLK2 CLIC1 DIXDC1 HPS3 CDC42BPB TSLIG2 PFKP TCF4 TNFRSF14 VIL1 PPP4C BAK1 MMP28 TMEM97 STMN1 RTCA H3-7 RDX TRIB1 CDH15 GLP1R CALCA TPCN1 SHC3
IL6R GPBAR1 ATR ANKRD20A1 PPARGC1A CD274 RASA3 GAST KARS1 PACRG UPK2 HK1 PAK3 CD1D VDAC1 AREG CYGB SOCS1 ST6GALNAC4 CST3 GCG NCS1 TLR10 VOPP1 MRO
TNFRSF17 IDUA STT3A FHL2 TFAP2A TIA1 MST1R PON2 MARCHF7 PSG6 GLI4 BMX STON2 ELOA KLK8 C6 HTT NR2E3 HCLS1 ITPR3 RHOH AP1M2 APBA2 PPP2R2D BZW2
G2E3 CD55 FMR1 ST3GAL5 STAB2 RFXANK EBF1 HSF1 ERBIN ARSG GMNN FUBP1 GLS2 TCN2 CAPN7 CTSK CCDC186 POLD1 FER YBX3 MAPK4 PIK3CA NRBP2 AMD1 ABCB11
EDA DOCK6 CERS2 KLK12 DDR1 ALDH2 RAPGEF6 MPI ATOH1 MUC6 CYTH3 SOX8 HOXC6 AP1S1 LTF M6PR GNRH1 SCT FANCM SNX7 SET CXCR4 MATK ATP2C1 PTPRD
PDLIM5 BUB3 AMH PIP PLK1 PVR ZSCAN1 EPHB6 FBLIM1 ESPN SLAMF1 MGLL MINDY1 ASH2L CA14 NRG2 CHMP6 ZP3 CCNA2 TBXA2R AP1G1 ADGRA3 CTCFL GPER1 CAP2
FAS LCN1 TLE4 AGAP2 CAPN11 DCDC1 SLC6A9 FSHR CNTN5 ASB11 ANKRD55 GULP1 MARK2 AP2M1 DSP RASSF4 DLG1 MRPS7 GPR21 NLN ADAMTSL1 ANKS4B MT4 ALDH1A3 CD9
TNPO3 PIK3CB CRABP2 SMAD2 MTMR2 MTDH SPAG16 HBE1 BNC1 GRB2 PIK3C2G PAPPA AAK1 PSME3 PCYT1B ABCC5 LRBA DYNLL1 GINS2 MUC1 HECW2 SHOC2 KCNN4 RBL1 FRAS1
CD6 LTB4R JAG2 RNF43 ETV4 CCL19 ANKRD60 AMPH CD81 NRBP1 ZNF148 PDK3 CDKN1C MYH1 CDH1 PARD3B TRAF4 FOXA1 ALDH1A1 IFT54 KRT1 CASP6 OPN1SW ASGR1 BHLHA15
SND1 VRK1 PCK2 TNFRSF9 SYNJ1 SELL DNASE2 CD46 MSX1 PDE4B STAMBPL1 CCNE2 S100A2 EIF4E CNTN4 LRRC1 FUT4 TSPAN4 THSD4 CD22 VIPR1 CSF1R TXN CXCL11 ZPR1
PTPN13 MLX SP9 MTAP ADGRL3 LTBR RHBDL3 CHPF ACTN1 RIPK2 GPR176 HOXD1 TAF2 DYRK1A PTK2 PDGFD CFTR SDHD ARF3 BAG4 WNT10B GBA1 PCSK5 DEFB4B CASP2
KPNA4 ULBP2 RPL13A USP8 UCP3 RABL2A ACTA1 NDUFS7 CALB1 MLST8 DLX2 MAPK1 FOXO1 EDNRA GSDME ANKRD20A4P SNAI3 XYLT2 LPP COL4A3 CABS1 STARD13 EHD2 TFF1 SCEL
ARSJ PSEN2 PTPN9 GRHL2 ATOH7 RHBDD1 IFNA2 CCL21 UCP2 IL12B SNX6 PRR16 LMNA ABCC3 UBE2D2 BST2 MAPK10 SSTR4 PLSCR1 CSF1 AMIGO1 EIF4G1 DCK SPART CYP11B2
ZBTB10 FKBP2 MAU2 CDKN3 UBE3A FGFR4 MUC13 ADM2 HIC1 RRM2 IL3RA PSG2 FANCA GNAQ VTN EIF2B2 ACSBG1 SCAND1 HSD17B1 CFL1 MON1A TNFSF13B DLC1 ARNT EEF2K
CD5 CKS1B MAP3K5 IFNA8 KLK5 LRRK1 OSBP HOXA3 MAP2K1 SELP VANGL1 SPDEF MMS19 TSPAN3 AFF3 DOK5 ATF5 LRRC7 SNF8 UBB NUAK1 LMOD1 HELLS EIF5B HDAC2
BEST2 PUM1 NCK1 STAU1 NRG3 NKX2-2 RBM17 EEF1A1 ANXA8L1 NFE2L2 MAP3K14 SYT9 H3C6 BMP3 BBS2 HSPA4 DOK4 CAT WEE1 PDPK1 HTR2A TCF12 NRG1 PRKAR1A PGRMC2
API5 SPOCK1 MYH11 CLDN11 PSMD2 PITX2 RND1 PLCB1 FNBP1L MPDZ KRT20 CAPN2 ANKRD49 CDKN2C DSG4 LAMB2 IPO4 PKD1 EP300 EGR2 PIDD1 TRPC1 DDIT4 DUOX1 ZBTB33
APAF1 ASB1 PTGDS OTUD4 ATP1A1 IRS4 E2F4 CLDN9 BCAR3 KALRN DICER1 ANXA1 TCHP MAS1 KDR CSF2RA TIMM50 AMELX BMP2 RAB27B FZD7 SNX9 ALPL TUBB4B GEMIN4
NGF THOC3 COL5A2 RORA PIWIL4 DNAI1 IL6 WASF2 ADAMTS15 IGFBP3 ALDH7A1 EXOC8 HDAC8 ASXL1 GLP2R LRP2 GNA11 ATN1 SH2D1A MLN CHRM4 SPRY4 BIRC3 BAG1 NECTIN4
PXDC1 ITGA6 GLE1 KMT2B IPO9 BLK ADCY9 MGST1 ATP2A2 DDX20 ADORA1 ELL RPL7 H2AZ1 TFE3 IFNAR2 SPRED2 ST3GAL6 HCK ELF5 CHRM1 PHYH OTUD7B PTPRT KIF3A
GAB3 SEC61G ARPC3 RCN2 PPP1R13B KIF11 GPC5 NAV3 ADGB CIB1 RASGRP1 AOPEP COPB1 ZBTB48 GCM1 FST RAPGEF3 ISG15 MYD88 ATP2B4 DDX41 PMS1 MARCHF2 FOXP3 NDFIP1
SORT1 DAPK1 ST8SIA5 H4C16 IL33 H4C11 TPBG MYLK HSPA5 CHST3 ALDOA RPS6KA3 SRF PRPF40A CD1C NOX5 RNF11 SUV39H1 PRDX3 CTSG CTRL TOB1 SH3PXD2A TOP3B GRIN2A
FZD10 CTNND1 GTF3A NCOA2 PLEC LRIG3 MIER1 HCCS SORBS3 PI4K2A TPMT S100A7 NEU3 ADCY6 GEMIN6 VIP FGF8 LAMA1 FOXD3 USP14 MYO1E RAD23B CUL7 MAP2 POU2F2
CEACAM6 MAGED4B PLXNA2 HSPB2 IGFBP6 VASP AQP1 SDC3 IL4R MPP2 BBS10 FGF17 IDH2 ANXA9 FASLG WRN CHRNA4 CDH4 EHD4 OCLN LOXL4 ATP8B1 PDLIM1 MTSS2 INSR
IGSF8 CRLF1 MT1G RAMP2 PSG5 NFATC2 HOXA9 VTA1 RHOQ EXOC3 SYT8 TBC1D31 PLCD4 ILK IMMT AGTRAP OXT IFNA1 TGM5 WDTC1 SIRT7 ITGB2 CSN2 COL6A3 DNAJC13
PTP4A1 STAR LORICRIN PFKFB3 PPP1R12B GPNMB ATG16L1 AGO1 PAPLN TPM4 HSPA8 ACE PXN TBP CD74 BDP1 MAP4K1 LSM5 TP53BP2 PLOD1 USP2 PDCD1LG2 LGALS7B WDR17 GLO1
ATP5F1A VPS4B FCRL3 PLK2 TCF3 DARS1 BCL3 DVL1 CAMK2A CA1 ANGPTL4 MGAT5 PTP4A3 RASL11A RASA2 WNT3A RAB3B CXCL16 SPAM1 ACHE KRT80 WNT8A FGF11 ST14 LGALS1
IL1R2 RASGRF2 GNG12 BEST3 LCP2 MAGI1 MAPKAP1 NTRK2 SERPINB7 PTPRU RGS4 ERCC6 LLGL2 PSG8 MARCHF3 GCGR PPP2R5E GFI1B NTSR2 AHNAK DACH1 FSCN1 CTNNB1 GSK3A NTN1
SST IFNGR1 SOX4 LRPAP1 ITIH4 SP2 BCAR1 KDM5B KDM6A PRKN SEMA4D ACACA ITGA2B CNN3 WNT9A CA6 DENND2B SYNGAP1 PPP6C PRR5 TCERG1 STAP2 OSMR XPO4 SP1
UGCG BAG5 ATP7A BRD2 LZTR1 PTPRA PRIMA1 PDE4A ESM1 TXNIP CLTCL1 UGT1A8 GOLGA2 LIN7C SUMO2 IFNW1 RUSC2 TERF1 AUTS2 TLR4 IQGAP1 LMNB2 INCENP BCR PRDM2
TRIM24 TRIM44 PPP5C FABP5 GSTM3 TNS2 PTPRB CAMK2B COMP HSD17B12 PIK3R3 PLA2G5 PIANP ANKS1B MEF2D FOXO4 PTGES2 MMP13 ANKRD7 SIRPA PTP4A2 DHCR24 UBASH3B UTS2R ARTN
SPINT2 SERPINA5 ELMO2 INSRR PMEPA1 ZFAND4 ZSCAN22 ZBTB14 SH2D3C TNFSF14 PIAS3 KLK3 ASB7 ARID1B MAPK7 IFNA14 NCAPH2 WNT11 SLC12A2 PLEKHA7 NECAP2 P4HB HPGD MGAT4A FANCD2
GAREM1 TOM1L1 PALB2 CA5A NECAP1 GIGYF1 HMGB1 FOLH1 SOCS2 CBLIF MAP2K7 MAP4K2 ROM1 DNAH11 SCIN PSG11 ZNF77 PALS2 HOXB2 CD44 MSX2 LAMA2 FEZF2 EGLN1 RPN1
ABCA1 PIK3C2A KLRC1 HOXA7 ATF6 PTGES BIRC2 MAGI3 AQP3 EDN1 IL7R LAT ANKRD18B HOXA11 COL7A1 CD34 KRT72 ELK3 PTGS1 FASN RING1 HNRNPDL RYR1 AKAP12 THADA
FEM1C CASP9 KCNMA1 PCLO DUSP2 IQGAP2 FLG CALM1 GNAI2 OLR1 ANKRD13A MCF2 CX3CL1 FGF16 PMEL RGPD4 SNAP29 NID1 ACVR1C POPDC1 IL10 ASB8 HDAC4 EXOC6B SLC2A14
LIMS1 AFF4 SULF1 KRT18 AGR2 TAFAZZIN NEU4 PRLR HOXB5 CHI3L1 PTGER3 FBN2 SCARA3 TNFRSF18 MMP14 NSD3 ARF4 RASA4 SKP2 MUC15 IL37 SS18 SLC4A8 ASB12 FOXN1
VEGFA ATG3 SPTLC1 GLRA1 BMP4 TAOK3 SLCO2A1 GNG4 CHCHD7 GDF15 EIF4A1 INHBB SAAL1 PPP2R3A ASNS METTL1 TSC1 ARHGEF5 IFNL3 ANKRD54 DOCK1 HDAC11 CITED2 CGN CAPN5
DOP1A BICRA RASA1 COL2A1 GJB2 FBXO8 TSPAN8 PIKFYVE MAPKAPK3 EPS15L1 CFH CD2BP2 CAVIN1 NF1 LOXL1 PCDH11X UGT1A1 UBE4B ABL1 TNFRSF11B NRCAM TLR9 IL2RA LRP8 TNFAIP6
CHGA SH3GL2 CCNG2 MUC20 CGA PPRC1 AP2B1 ZFYVE16 CUL2 SLC1A5 SH3GLB1 DNAJC7 EXO1 FCGR2B SLC39A11 GAS1 KRT12 JAK1 HIF1A PDGFC PECAM1 PARVA GNS TGFBI VKORC1
TSPAN9 CREB3L4 CTCF GATA4 P2RY2 EPB41L3 MDFIC CDKN2D MUC5B VPS25 PROS1 CR2 E2F3 SIAH2 IFNL2 PSAT1 TERT UBBP4 WNT16 PLCH1 ARAP1 BRCA2 KANK3 ARPC1A DLG3
GLIPR1 PCSK9 LAG3 RAPSN ALCAM PRNP SLC10A1 RUBCN SEMA4B PSMB8 ANKRD30A SHBG PDE5A EIF2AK2 ZBTB22 FGF3 SFTPC BECN1 ASB9 PPP2R1B EGLN3 PTK2B OTX2 ZNF516 RND3
KIF16B NBEA BAIAP2 ARNT2 SDHB SREBF2 S100A1 WDFY2 IL4 ARL14 AGR3 ZNF217 TFG CSPG4 EEF1A2 APEX1 NCSTN GNB1 TIGAR SPINK1 DNAJA1 NEDD4 CCL2 BRMS1 NAB2
NUDT3 SLC6A3 WIF1 NOTCH3 RHOV DNAJA2 CCN2 F11R YAP1 CD163 ENAH OVOL3 SSTR5 MLANA EML6 SOX18 FTH1 GBA2 MPRIP WDR77 ASAP2 CHD5 CDK9 DSG1 LAMP1
SCAMP1 CHAT RFNG BMP2K RAN TFPI2 CISH SNX3 FANCL RAB11FIP5 PTPRE PHB2 PTPN23 VEGFC CALM3 TBX5 AARS2 CD33 DNAJA3 MIEN1 MME GRB14 ZNF44 GIT2 ATP6V1H
FIP1L1 PGM2 SERPINH1 POU1F1 ANKRD17 MCM5 NCKAP5 FLOT2 ID1 RNASE1 UBD AGPS SH2B3 FGF18 MAP4K5 TBL1X IL1B WASF1 ERRFI1 USF1 BDKRB1 FCGBP RASL10A TUBB4A LAMA5
DCT DNAI2 EXOC5 GINS1 DRD1 CNTN3 USH2A PELP1 TLL2 IGHV3-43D RAB11A MTUS2 GAS7 IRS1 CNTRL SOD3 STAT5A RHOU MYOF SMARCE1 ELAVL3 LIN7A PPP1R16B RAB11FIP1 ANKRD50
ENO1 ADCY2 PLAT GBF1 BMP10 MAPK8IP2 CARD10 MYCN PYGM CASP1 GRM5 WNT5A MEF2C DROSHA STYXL1 UTS2 TJP2 EPOR RPGR GPC6 SOD2 MAPT FKBP4 GLI2 FERMT2
RBM41 DNAJB2 TMPRSS15 SRI QKI GNG13 HOXD10 CHFR BYSL MTHFR CAMK2N1 ETS2 NID2 ALK STS MX1 TNPO1 ARF5 ITSN1 SERPINB1 ANKDD1B HAND2 HOXC10 ADAMTS9 PPIF
SIX5 UBC STAM NME2 STARD10 GABPB1 TRIM33 ADAM17 SEMA4C STARD3 HPRT1 BBS1 CCHCR1 NF2 MSH2 EFNA5 GGCT PRKAB2 RRAD G6PD ACTL6A SRXN1 LDHA GOLGB1 IGF2R
IGFBP7 LYST MAPK3 RBCK1 MAPK9 TNK2 TNFSF12 LONRF2 PSPC1 UBQLN4 RBFOX1 KIAA1549 F2 WWOX RASL12 IL17A ERCC2 SPN TBL1XR1 KLK13 PIK3R2 RHOBTB1 NEUROG2 ARPC5 IL11
PPP2CA OPRM1 GAB2 PRPF40B CLDN1 SH3BP5 IKZF3 NQO2 SLIT3 DNMT1 TFF2 PPP2R5A PMAIP1 HPGDS KCNH2 GPR143 CP LAMTOR2 PTBP1 GPR161 MAPK8IP1 CLIC4 IL12A MCM2 SGTB
NFIL3 ILF3 EOMES H3-4 GDF2 DPYSL3 PIWIL1 FOXL2 PSPH MON1B SERPINB4 TNKS2 CALU S100A9 GOLGA1 ARHGAP32 TRIM29 CSMD3 GKN2 KDM4A ATIC KCNH1 HAAO SALL2 KHDRBS3
PLS3 KANK2 DUX4L1 COL4A5 CYLD ARRB2 EYA4 GJB3 ADIPOQ IL13RA2 MAP3K12 THRA ROS1 RPS27A PAX4 ADAM12 H4C3 PROCR SPEN GPSM1 PIN1 GNAI3 GPC2 CPLANE2 NFIA
SSX1 SETDB1 RHOG CAPNS1 ARAF TOM1L2 WNT8B ZW10 HSPA1B LURAP1L IFNAR1 EIF4B STAT4 RRM1 POU2F3 S100A8 APBA1 OGN CUL3 GAPVD1 UBTF ARID2 TLN1 DUT MLLT3
ANKRD24 PDZD4 SNX2 MAP3K2 AFAP1L2 MYC ITPR1 ID2 RAB7A GCLM TAF1 GAP43 MCM4 MIB2 FH PAX8 SLC5A5 JRK PRSS8 CD200 PSMA6 ST6GALNAC6 BRAF SLC6A1 RBM15B
LCMT1 GAPDHS SERPINC1 CYP11A1 GNRHR CTHRC1 PIK3C3 SLC25A3 MAPK12 CYS1 MITF DLG4 DCX H3C4 ABL2 TNS1 MBP PDK2 SRGN FGF6 ASAP1 LUM PAQR7 H2BC1 P4HA2
SMURF2 ANKRD1 FBLN7 VCAN EFNB2 IVD SERPINE2 IL24 SMC2 KDM5A XBP1 CD276 EGFLAM ADAR PGK1 GRM8 BCL2L10 ST8SIA3 DUSP8 SLC7A5 KRT6B GPR156 GSTM1 FCER2 CDK5
PML CASP3 CRB2 GNAO1 HIP1 TRIM3 ASCL4 PDE6A MMP25 MEIS2 GNG11 RCOR1 CALCR MMP20 PLCB3 PTK7 PSG1 DDAH1 KCNQ1 CRK ACTG2 RTKN LTO1 RBFOX3 PYCR1
TTK GDF9 SLC16A3 DTNBP1 ANXA13 IL15 ANKRD36B MMP12 VANGL2 CT83 BCL2L1 DCUN1D1 MT1H PRKD1 CCR2 PHEX LTBP2 ADGRB3 ATM POLI C4BPA CNOT1 ODF2L SERPINB9 ZNF141
GALNT6 IFITM1 CHEK2 TAF1L ANGEL1 CA11 TCL1A ITGA3 PTK6 CHMP4A ETV1 NR2F2 BAZ2B HLA-C RRAS2 CHMP2A DDIT3 ARL8B XPA IFNL1 SNRPF POLK UGDH GPR39 TRH
RPS3A AHNAK2 ANKRD10 ICOSLG ACVR1 RACK1 LGR5 TRPM7 TTR HHIP PLXNA4 PAFAH1B1 AP1S2 LTK SIX4 SARS1 LRRFIP1 CCT2 CLPTM1L ITGA5 DNM1L PTER ZNF185 TCF15 YWHAB
GALNT14 LYPD3 LATS2 ARF1 FGFRL1 ST3GAL3 KRT71 NSD2 SSH1 ADAM10 EZR CREBBP SULT1E1 BTK HRC PGAM4 GSTM2 NPPB MMD PTN GATA1 GRIN2B EZH2 IGHV3-11 PIK3CD
IL23A ADD1 PTPRK EXOC2 EPM2A ITGB5 PPL SEMA4A SCTR PLA2G1B EIF4EBP1 COL16A1 PPP1R12A DIAPH3 ANKMY2 PRAME TEK SCGB1D4 ASB5 SART1 COL18A1 ASB14 ABCB4 CHRNA5 SEMA3D
F13A1 AVP GATA2 CRH MNT MAP3K8 FOXP2 TGM1 APLP2 PNP CUL1 CDH5 QPCT KRT15 PTPN3 H3-3B CTNNA2 SMARCA1 H2BC4 LIG4 PRMT1 NQO1 SOX3 MAP3K9 AKR1B1
EMP1 NR0B2 DOK6 PSMD10 SLA SMTN CREB3 PYM1 NR1I3 LANCL2 EDN3 TRIM23 EYA1 TACR1 CBLL1 SLITRK1 TEAD2 HYOU1 AVPR1A APOC3 SCRIB HGFAC TIE1 LASP1 ACVRL1
FHIT GRAP2 CNTN2 PAG1 ITGA9 GLRX PTPRO TNFRSF13C TXK GNAS SLC49A4 SGK1 NLGN2 TNFSF9 PKDREJ PAX5 SARS2 LPL DUSP5 KRT86 LCN2 NCR1 EGLN2 PSEN1 ADAM9
PDHX RPSA ANKRD20A2P EPHX1 CDA F8 LHCGR S100A16 MSR1 CYP19A1 BMP7 HOXB9 ANO1 SH3GL1 ABCC2 NUMBL CHIC2 HIPK2 STIM1 NCOA3 PPP2R2B AJAP1 SPP1 SYT11 SUSD1
CRP MFN2 FZD9 CNOT9 ST8SIA6 NFIC PLXNC1 HSPA12A PPP2CB CNTN6 PTPN18 PMS2 HOXD8 CRYAB SLFN11 NFATC4 CD2 H4C15 POU4F2 MIF DNAAF2 KLK11 RBBP4 ARPC4 ARHGEF1
CXCL5 CGB3 HMGCR MAPKAPK2 E2F7 TPT1 STX17 SMIM20 RFC5 STEAP3 GRIN2C RAB5B GRIK2 AXIN1 NDC80 AKT1 SNAI2 EPN3 NAT9 ACKR5 PPP1R3C OSR2 PRL DYRK2 FBXO6
SLC16A4 MMP8 GP2 PGAM2 TYMP FKBP14 SKIL MUCL1 MAP3K7 TNS3 IFNA21 CDKN2B ABI1 BCOR CCR7 AQP5 CYFIP1 STIP1 FOXC1 SERPINB5 YWHAQ GPX4 NPHP3 VCAM1 ACTN4
USH1G TAC1 EFNA3 TAGLN CHIA CNP HLA-G ALOX15 H3C15 BCL2 LAMC1 DEFB103B ECT2 FLNC RHOD KRT16 LAMB1 BHLHE40 TFEC SLC44A4 FCGRT GLRB FKBP1A HSPB8 IFT43
CXCL8 SLC26A5 TPM2 PRDX1 DVL3 UBE2J2 PDGFB GPR132 ICAM1 DNAH5 HYAL4 UCK2 ZYX NOTCH2NLA CCDC170 LAMP2 PEG3 PIK3R1 L1CAM NMUR2 SFRP1 DEFB1 CA8 NTS UBE2D3
SP3 MUC3A UGT1A6 NR4A1 BUB1B SLC2A4 PPP1R12C MATR3 VIM POU6F2 BPTF TNFRSF4 E2F1 CBLB MYH10 PIGR GBP1 MT1F

Kinase: EGFR (epidermal growth factor receptor)
